# liquid clearance, open tracheal system

Organism: Drosophila melanogaster
Source: Gene Ontology annotations
Aspect: biological process
Evidence codes: HMP high-throughput mutant phenotype; IGI genetic interaction; IMP mutant phenotype; NAS non-traceable author statement

The clearance of liquid from the epithelial tubes of an open tracheal system, shortly before the emergence of the larva, to generate an air-filled tubule system.

Genes annotated directly (30):
- apn (apnoia): involved in, IMP PMID:30645584
- bark (bark beetle): involved in, IMP PMID:22930751
- CG3376 (uncharacterized protein): involved in, IMP (occurs in FBbt:00052127; happens during FBdv:00005333; occurs in extracellular region) PMID:37992718
- Chc (Clathrin heavy chain): involved in, IMP PMID:17558392
- colt (congested-like trachea): involved in, IMP PMID:9409834
- crb (crumbs): involved in, IGI with crb PMID:21945316
- crim (crimpled): involved in, IMP PMID:22930751
- Hr78 (Hormone-receptor-like in 78): involved in, IMP PMID:14599492
- kkv (krotzkopf verkehrt): involved in, HMP PMID:21750678
- knk (knickkopf): involved in, HMP PMID:21750678
- Nach (nach): involved in, IMP PMID:12571352
- Np (Notopleural): involved in, IMP PMID:30601807
- Nsf2 (N-ethylmaleimide-sensitive factor 2): involved in, HMP PMID:21750678
- pck (pickel): involved in, IMP PMID:22930751
- ppk11 (pickpocket 11): involved in, IMP PMID:12571352
- ppk19 (pickpocket 19): involved in, NAS PMID:12571352
- ppk28 (pickpocket 28): involved in, IMP PMID:12571352
- Rab11 (Rab11): acts upstream of, IMP PMID:37992718
- Rab35 (Rab35): acts upstream of, IMP PMID:37992718
- Rab39 (Rab39): acts upstream of, IMP PMID:37992718
- Rop (Ras opposite): acts upstream of, IMP PMID:37992718
- Syt1 (Synaptotagmin 1): acts upstream of, IMP PMID:37992718
- Syx1A (Syntaxin 1A): acts upstream of, IMP PMID:37992718
- tpr (tracheal-prostasin): involved in, IMP PMID:30601807
- TSG101 (Tumor susceptibility gene 101): involved in, HMP PMID:21750678
- Vha13 (Vacuolar H[+] ATPase 13kD subunit): involved in, HMP PMID:21750678
- Vha26 (Vacuolar H[+]-ATPase 26kD subunit): involved in, HMP PMID:21750678
- wat (waterproof): acts upstream of, IMP PMID:24183938
- wus (wurst): involved in, IMP PMID:17558392; IMP PMID:21945316
- Zyx (Zyxin): involved in, IMP PMID:20648572

Identifier: GO:0035002
Synonyms: tracheal liquid clearance
Parent terms: is a epithelial fluid transport; part of open tracheal system development
